Ferroptosis suppressors, FerrDb: gene and evidence
Organism: Homo sapiens

STUB1: These findings indicate that CHIP acts as a negative modulator of ferroptosis and functions as an oncogene in HCC [STUB1 inhibits TfR1, TfR1 promotes Ferroptosis; validated; PMID 38521179]
APEX1: APE1 activation regulates Nrf2, inhibiting hepatocyte ferroptosis and promotes hepatocyte autophagy [APEX1 promotes Nrf2, Nrf2 inhibits Ferroptosis; validated; PMID 38244516]
PTPRG-AS1: PTPRG-AS1 knockdown activated ferroptosis in TNBC and inhibited proliferation [PTPRG-AS1 inhibits miR-376c-3p, miR-376c-3p inhibits SLC7A11, SLC7A11 inhibits Ferroptosis; validated; PMID 38318853]
SELENBP1: Selenium binding protein 1 protects renal tubular epithelial cells from ferroptosis by upregulating glutathione peroxidase 4 [SELENBP1 promotes GPX4, GPX4 inhibits Ferroptosis; validated; PMID 38518851]
SELENOI: SELENOI Suppresses Ferroptosis in a GPX4-Independent Manner [SELENOI inhibits Ferroptosis; validated; PMID 38757622] These results suggested that SELENOI knockdown promoted ferroptosis in OV cells via upregulating unsaturated fatty acids synthesis and ACSL4 [SELENOI promotes ACSL4, ACSL4 inhibits Ferroptosis; validated; PMID 39669976]
ARID3A: ARID3A suppression promotes ferroptosis through the depletion of GPX4 [ARID3A inhibits PTEN, PTEN inhibits GPX4, GPX4 inhibits Ferroptosis; validated; PMID 38781729]
UBE2T: Inhibition of UBE2T suppressed NF-κB signaling and induced ferroptosis in HNSC [UBE2T inhibits Ferroptosis; validated; PMID 38584528]
DSCAM-AS1: DSCAM-AS1 inhibited erastin-induced ferroptosis in breast cancer cells [DSCAM-AS1 promotes SLC7A11, SLC7A11 inhibits Ferroptosis; validated; PMID 38833042]
circPDSS1: circPDSS1 knockdown induced ferroptosis [circPDSS1 inhibits miR-137, miR-137 inhibits SLC7A11, SLC7A11 promotes GPX4, GPX4 inhibits Ferroptosis; validated; PMID 38945378]
LPCAT1: Combining LPCAT1 inhibition with a ferroptosis inducer synergistically triggers ferroptosis and suppresses tumour growth [LPCAT1 inhibits Ferroptosis; validated; PMID 38671262]
ADAR1: ADAR1 inhibits ferroptosis of breast cancer cells [ADAR1 inhibits miR-335-5p, miR-335-5p inhibits SP1, SP1 promotes GPX4, GPX4 inhibits Ferroptosis; validated; PMID 38866351]
ROR1-AS1: ROR1-AS1 suppresses ferroptosis of lung cancer cells through the IGF2BP1/SLC7A11 axis [ROR1-AS1 promotes IGF2BP1, IGF2BP1 inhibits Ferroptosis, ROR1-AS1 promotes SLC7A11, SLC7A11 inhibits Ferroptosis; validated; PMID 38729321]
LINC01232: LINC01232 or ARNTL2 knockdown facilitated erastin-induced ferroptosis [LINC01232 promotes ARNTL2, ARNTL2 inhibits Ferroptosis; validated; PMID 39268727]
KAT2A: Overexpression of KAT2A recovered the cell proliferation, migration, and invasion of CRC cells that suppressed by ferroptosis inducer erastin, along with deceased levels of ROS, iron, Fe2+, and MDA [KAT2A inhibits Ferroptosis; validated; PMID 38258976]
USP3: Moreover, USP3 silencing suppressed GSH and GPX4 levels, upregulated iron ion contents, ROS, MDA, and ACSL4 levels, and facilitated ferroptosis [USP3 inhibits Ferroptosis; validated; PMID 38502867]
PDLIM3: Collectively, silencing of PDLIM3 facilitates ferroptosis in EMS by inducing Gli1 degradation and blocking Hedgehog signaling [PDLIM3 inhibits Ferroptosis; validated; PMID 38771390]
CircPIAS1: Mechanically, circPIAS1 overexpression inhibited ferroptosis by competitively binding to miR-455-3p, leading to upregulation of Nuclear Protein 1 (NUPR1) [CircPIAS1 inhibits Ferroptosis; validated; PMID 38802795]
ZDHHC8: Functional investigations showed that ZDHHC8 knockdown impairs glioblastoma (GBM) cell survival via promoting intracellular ferroptosis events, which could be largely rescued by ectopic expression of SLC7A11 [ZDHHC8 promotes SLC7A11, SLC7A11 inhibits Ferroptosis; validated; PMID 38211651]
HAS2: HAS2 inhibits ferroptosis in glioma cells [HAS2 promotes FZD7, FZD7 promotes β-catenin, β-catenin inhibits Ferroptosis; validated; PMID 38816349]
AKAP1: AKAP1 reduced ROS-induced lipid peroxidation ferroptosis through the inhibition of ubiquitination of NDUFS by mitochondrial damage in model of renal patients with AHF, suggest a novel target for AHF treatment [AKAP1 promotes NDUFS1, NDUFS1 inhibits Ferroptosis; validated; PMID 38286648]
PITX2: Knockdown of PITX2 increased ferroptosis and inhibited the proliferation of PANC-1 and BxPC-3 cells [PITX2 promotes GPX4, GPX4 inhibits Ferroptosis; validated; PMID 38710403]
BICDL3P: ABHD11-AS1 functions as an oncogene in CRC by suppressing ferroptosis and promoting cell proliferation and migration [BICDL3P inhibits Ferroptosis; validated; PMID 38838765]
GDF11: Taken together, GDF11 overexpression could alleviate sepsis-induced lung microvascular endothelial barrier damage by activating SIRT1/NOX4 signaling to inhibit ferroptosis [GDF11 inhibits Ferroptosis; validated; PMID 38920138]
CircUPF2: To further validate the impact of circUPF2 on ferroptosis in HCC cells, we further examined the changes in lipid ROS, Fe2+ and GSH levels in sorafenib-treated HCC cells, and the results showed that cellular ferroptosis was suppressed after overexpression of circUPF2, similar to the ingestion of Exo-SR [circUPF2 promotes SLC7A11, SLC7A11 inhibits Ferroptosis; validated; PMID 38811968]
PPT1: PPT1 Promotes Growth and Inhibits Ferroptosis of Oral Squamous Cell Carcinoma Cells [PPT1 promotes GPX4. GPX4 inhibits Ferroptosis; validated; PMID 38299399]
